GO term: positive regulation of neuron maturation
Species: Homo sapiens
Database: Gene Ontology annotations
Description: Any process that activates or increases the frequency, rate or extent of neuron maturation.
Identifier: GO:0014042
Synonyms: up regulation of neuron maturation; up-regulation of neuron maturation; upregulation of neuron maturation
Parent terms: is a regulation of neuron maturation; is a positive regulation of cell maturation
Regulates: positively regulates neuron maturation
Aspect: biological process
Evidence codes: IEA electronic annotation; ISS sequence or structural similarity

Genes annotated directly (1):
- MAP3K13 (mitogen-activated protein kinase kinase kinase 13): involved in, ISS; IEA
